SRF_MCF-7_hg19_1 (part 1 of 2)
Homo sapiens, Harmonizome dataset ENCODE Transcription Factor Binding Site Profiles

Set type: transcription factor binding site profile
Association: gene-transcription factor binding site profile associations by binding of transcription factor near transcription start site of gene in cell line
Measurement: transcription factor DNA-binding by ChIP-seq

Genes (3173):
AAAS, AAMDC, AAR2, AARSD1, AASDH, ABCA15P, ABCB10, ABCB8, ABCD4, ABCE1, ABCF2, ABHD11, ABHD18, ABHD2, ABITRAM, ABRACL, ABT1, ABTB2, ACAA1, ACAD9, ACAP2, ACBD5, ACIN1, ACO2, ACOT8,
ACOX3, ACP6, ACTB, ACTG1, ACTMAP, ACTN4, ACTR1A, ACTR1B, ACTR2, ACTR3, ACYP2, ADAR, ADARB1, ADAT1, ADAT2, ADISSP, ADK, ADPGK, ADRM1, ADSS2, AFF4, AFG1L, AFG3L1P, AFTPH, AGA,
AGFG2, AGPAT4, AHCTF1, AHSA1, AIDA, AIMP1, AIMP2, AIRIM, AK8, AK9, AKAP11, AKT1S1, ALAD, ALDH16A1, ALDH6A1, ALDOA, ALG10, ALG10B, ALKBH1, ALKBH3, ALKBH5, ALS2, AMN1, ANAPC10, ANAPC15,
ANAPC2, ANKLE2, ANKRA2, ANKRD13A, ANKRD17, ANKRD2, ANKRD24, ANKRD40, ANKRD42, ANKRD54, ANKS1A, ANKS3, ANKZF1, ANXA3, AOPEP, AP1G1, AP2B1, AP2M1, AP2S1, AP3B1, AP3D1, AP3M1, AP3S2, AP4B1, AP4E1,
AP4M1, AP4S1, AP5M1, AP5S1, APBB3, APH1A, API5, APIP, APLF, APOC1P1, APPL2, APRT, APTX, AQR, ARC, AREL1, ARF6, ARFGAP2, ARFIP1, ARFIP2, ARHGAP1, ARHGEF1, ARHGEF12, ARHGEF17, ARID1A,
ARID3B, ARID4A, ARL13B, ARL16, ARL4A, ARL6, ARL6IP1, ARMC1, ARPC3, ARPC4, ARPC4-TTLL3, ARPC5, ARRDC1-AS1, ARSK, ARV1, ASB16-AS1, ASB7, ASCC2, ASF1B, ASNS, ASPA, ASXL1, ASXL2, ATAD3A, ATAD3B,
ATAD5, ATF1, ATF2, ATF7IP, ATG101, ATG14, ATG16L1, ATG2A, ATG2B, ATG3, ATG4A, ATG4B, ATG5, ATG7, ATG9A, ATOSB, ATP13A1, ATP1A1-AS1, ATP5F1E, ATP5MG, ATP5MK, ATP6V0D1, ATP6V1G2, ATP9A, ATP9B,
ATR, ATRAID, ATRIP, ATXN1, ATXN1L, AUP1, AURKA, AURKAIP1, AURKB, AXDND1, AZIN1, B3GAT3, B4GALT1, B9D1, B9D2, BABAM1, BACC1, BACE1, BAG1, BAG4, BAHCC1, BANF1, BANP, BAP1, BARD1,
BATF2, BBIP1, BBOF1, BBS1, BBS10, BBS7, BCAP29, BCAT2, BCL10, BCL2L1, BCL2L12, BCL2L2, BCL2L2-PABPN1, BDP1, BECN1, BET1, BHLHE40, BIRC5, BLCAP, BLM, BLOC1S3, BLOC1S5, BLOC1S5-TXNDC5, BMF, BMS1,
BMS1P4, BNIP1, BOD1, BOD1L1, BORCS5, BORCS8, BORCS8-MEF2B, BPGM, BRCA1, BRD3OS, BRD8, BRIP1, BRMS1, BRMS1L, BROX, BRPF1, BRWD1, BRWD1-AS1, BTBD1, BTD, BTF3, BTN2A1, BTRC, BUB3, BUD23,
BUD31, BYSL, BZW1, C10orf88, C11ORF48, C12orf57, C14orf119, C15orf61, C16orf86, C19orf44, C19orf48P, C1D, C1orf35, C1orf52, C1QTNF6, C2CD5, C2orf42, C3orf18, C3orf38, C5orf22, C5orf34, C6orf52, C6orf89, C8G, C8orf33,
C8orf76, C9orf163, C9orf78, CAAP1, CACTIN, CACYBP, CALCOCO2, CALR, CALR3, CAMTA2, CAND1, CAP1, CAP2, CAPN10, CAPN13, CAPN2, CAPN8, CAPNS1, CAPRIN1, CAPS2, CARD8, CARD8-AS1, CARF, CARMIL1, CARS2,
CASP3, CATSPERD, CATSPERG, CBLL1, CBX3, CBX7, CCAR1, CCAR2, CCDC12, CCDC124, CCDC138, CCDC14, CCDC142, CCDC150, CCDC159, CCDC174, CCDC191, CCDC28A, CCDC59, CCDC61, CCDC77, CCDC85C, CCDC86, CCDC87, CCDC9,
CCDC90B, CCDC97, CCM2, CCNA2, CCNB1IP1, CCND1, CCNI, CCNK, CCNL1, CCNP, CCNQ, CCNT1, CCNT2, CCPG1, CCS, CCSER1, CCT2, CCT4, CCT6B, CCT8, CD2BP2, CD46, CD55, CDADC1, CDC123,
CDC23, CDC25B, CDC25C, CDC42SE1, CDC73, CDCA3, CDCA5, CDCA8, CDH3, CDIPT, CDK1, CDK11A, CDK11B, CDK13, CDK2AP2, CDK5, CDK5RAP1, CDK5RAP2, CDKN1A, CDKN2B-AS1, CDKN3, CDS2, CEACAM21, CENPBD1P, CENPH,
CENPK, CENPL, CENPP, CENPQ, CENPT, CENPW, CEP104, CEP120, CEP250, CEP290, CEP350, CEP57, CEP57L1, CEP70, CEP95, CETN2, CFAP251, CFAP298, CFAP410, CFAP52, CFAP58, CFAP61, CFAP68, CFL1, CGGBP1,
CGRRF1, CHCHD3, CHCHD5, CHD6, CHEK1, CHERP, CHFR, CHGB, CHLSN, CHMP1B, CHMP4A, CHMP4B, CHMP5, CHPF, CHRAC1, CHRNA5, CIAO1, CIAO3, CIART, CIB1, CIDECP1, CIMAP3, CIP2A, CIRBP, CIRBP-AS1,
CIRSR, CITED2, CITED4, CKS1B, CKS2, CLCN2, CLCN5, CLCN6, CLDND1, CLEC16A, CLHC1, CLIC4, CLINT1, CLIP4, CLN5, CLPB, CLPTM1L, CLSPN, CLSTN1, CLTA, CLTC, CMAS, CMC1, CMTR1, CMTR2,
CNN2, CNOT1, CNOT11, CNOT7, CNOT8, CNOT9, CNPY2, CNTROB, COA1, COA6, COG2, COG3, COG5, COL23A1, COLGALT1, COMMD2, COMMD3, COMMD3-BMI1, COMMD5, COMMD6, COPE, COPS2, COPS4, COPS7A, COPS8,
COQ10B, COQ3, COQ4, COQ6, COQ7, COQ8A, COX14, COX15, COX16, COX17, COX18, COX19, COX20, COX5A, COX6A1, COX7A2, COX7A2L, COX7C, COX8A, CPPED1, CPSF1, CPSF4, CPSF7, CPT2, CREB3,
CREB3L4, CREBRF, CRELD1, CRIP2, CRIPT, CRKL, CRYZL1, CS, CSE1L, CSNK1G1, CSNK1G3, CSRNP2, CSRP2, CSTF1, CSTF2T, CTBS, CTC1, CTCF, CTDP1, CTDSP1, CTDSPL2, CTNNBIP1, CTNND1, CTNS, CTR9,
CTSA, CTU1, CTU2, CUL7, CUTA, CUTC, CWC25, CWC27, CWF19L1, CYB561A3, CYB5D1, CYP20A1, CYP2R1, CYP46A1, CYREN, CYSRT1, CYTH2, DAAM1, DALRD3, DAP3, DAPK3, DARS2, DAZAP2, DBF4, DBIL5P,
DBP, DCAF10, DCAF11, DCAF13, DCAF15, DCAF17, DCAF5, DCAKD, DCLRE1B, DCP1A, DCP1B, DCP2, DCPH1, DCTN5, DCTN6, DCUN1D3, DDAH1, DDB2, DDIAS, DDOST, DDX1, DDX18, DDX19A, DDX19B, DDX23,
DDX27, DDX28, DDX31, DDX39A, DDX43, DDX46, DDX49, DDX5, DDX51, DDX54, DDX55, DDX59, DECR1, DEF8, DEGS1, DENND1A, DEPDC1B, DEPP1, DEPTOR, DET1, DFFB, DGAT1, DGCR6L, DGKH, DHDDS,
DHPS, DHRS1, DHTKD1, DHX29, DHX33, DHX38, DHX40, DHX8, DIABLO, DIAPH1, DIPK1A, DIPK2A, DLD, DLEU2, DMAP1, DMWD, DNAAF10, DNAAF19, DNAAF5, DNAAF6, DNAAF8, DNAH7, DNAI1, DNAJB11, DNAJB12,
DNAJB5, DNAJB9, DNAJC14, DNAJC27, DNAJC27-AS1, DNAJC30, DNAL4, DNM2, DNTTIP1, DNTTIP2, DOCK4, DOCK7, DORIP1, DPF3, DPH1, DPH3, DPM1, DPM2, DPM3, DPP8, DPY19L3, DRC10, DRC3, DRC4, DRC8,
DRG1, DRG2, DROSHA, DSCAM-AS1, DSCC1, DSN1, DSTN, DSTYK, DTWD1, DTYMK, DUS2, DUS4L, DUSP10, DUSP2, DUSP5, DUSP6, DXO, DYNC1I2, DYNC2I1, DYNC2I2, DYNLRB2, DYNLT2, DZANK1, DZIP3, E2F3,
E2F6, E2F8, E4F1, EAF1, EARS2, EBF2, EBF3, ECD, ECH1, ECHS1, ECSIT, EDC3, EDC4, EED, EEF1AKMT1, EEF1AKMT2, EEF1AKMT3, EEF1B2, EEF1D, EFCAB11, EFCAB7, EFL1, EFTUD2, EGR1, EGR2,
EGR3, EGR4, EHD4, EHMT1, EID1, EIF1AD, EIF2A, EIF2AK3, EIF2B1, EIF2B2, EIF2B3, EIF2B4, EIF2D, EIF2S2, EIF2S3, EIF3A, EIF3B, EIF3D, EIF3G, EIF3H, EIF3L, EIF4A2, EIF4B, EIF4E2, EIF4G2,
EIF5, EIF5A, EIF5A2, EIF5B, EIF6, EIPR1, ELAC2, ELK1, ELK4, ELL, ELMOD2, ELOC, ELP1, ELP2, EMC3, EMC4, EMC6, EMC7, EMC9, EMG1, EMSY, ENDOV, ENKD1, ENO1, ENO1-AS1,
ENOSF1, ENTPD5, ENY2, EOLA2, EP300, EPB41L5, EPCIP-AS1, EPHA7, EPM2A, EPN1, EPPK1, EPRS1, ERAL1, ERBIN, ERCC4, ERCC5, ERCC6L2, ERCC6L2-AS1, ERG28, ERH, ERI2, ERLIN2, ERLN, ERMARD, ERP29,
ERV3-1, ESR2, ESRP1, ESRP2, ESS2, ESYT1, ETF1, ETFA, EXD2, EXD3, EXOC2, EXOC5, EXOSC2, EXOSC3, EXOSC4, EXOSC9, EXTL2, FADS3, FAF1, FAF2, FAM133B, FAM135A, FAM149B1, FAM151B, FAM161B,
FAM168A, FAM177A1, FAM204A, FAM219A, FAM222A, FAM227B, FAM32A, FAM3A, FAM3C, FAM53C, FAM76B, FAM89B, FAM8A1, FAM91A1, FAN1, FANCC, FANCD2, FASTKD4, FAU, FBXL15, FBXL18, FBXL19, FBXL19-AS1, FBXL8, FBXL9P,
FBXO22, FBXO45, FBXO46, FBXO48, FBXO7, FBXW2, FBXW5, FBXW7, FBXW9, FCF1, FDFT1, FDPS, FDXACB1, FDXR, FEM1A, FEM1B, FEN1, FERMT2, FGD6, FGFR1OP2, FHIP1B, FHIP2B, FIBP, FIG4, FIS1,
FIZ1, FKBP15, FKBP2, FKBP7, FKBPL, FLJ30679, FLNA, FMC1, FNDC3B, FNTA, FNTB, FOS, FOSB, FOSL1, FOSL2, FOXA1, FOXN2, FOXP4, FOXRED1, FRA10AC1, FRAT2, FREM2, FRG1BP, FRS2, FTSJ1,
FUBP3, FUT2BP, FUT8, FZD2, G3BP2, G6PC3, G6PD, GABARAPL2, GABPB2, GADD45G, GALK2, GALNT3, GALNT4, GAN, GANAB, GAR1, GARS1, GART, GAS5, GATAD1, GATAD2A, GATAD2B, GATC, GBE1, GBF1,
GBP2, GCAT, GCC1, GCH1, GCSH, GDAP1, GDF9, GDPGP1, GEMIN4, GFM2, GGCX, GHITM, GIN1, GINS3, GLB1L, GLIPR2, GLOD4, GLRX3, GLRX5, GLS, GLUD1, GM2A, GMCL1, GMEB2, GMFB,
GMPR2, GNB2, GNG3, GNRHR2, GOLGA1, GOLGA3, GOLGA5, GOLM2, GOLPH3L, GOLT1B, GON4L, GON7, GORASP1, GPALPP1, GPAM, GPATCH4, GPBP1L1, GPHN, GPKOW, GPR137C, GPR158, GPRC5A, GRB2, GREB1, GRHL2,
GRK6, GRN, GRPEL1, GRPEL2, GSE1, GSK3A, GSPT1, GSTCD, GSTK1, GSTO2, GSTP1, GSTZ1, GTF2A1, GTF2E1, GTF2H3, GTF3C2, GTF3C3, GTF3C4, GTF3C5, GTPBP10, GUF1, GUK1, GUSB, H2AC11, H2AC12,
H2AC20, H2AC21, H2AC8, H2AX, H2AZ2, H2BC11, H2BC12, H2BC21, H2BC8, H3-3B, H3C1, H4C1, H4C3, H4C4, H4C6, HABP2, HACD1, HACE1, HACL1, HADHA, HADHB, HARS1, HARS2, HAT1, HAUS2,
HAUS5, HAUS6, HAUS8, HBP1, HBS1L, HCFC1R1, HDAC6, HDAC8, HDDC3, HDGF, HDLBP, HEATR5A, HELQ, HEMK1, HERPUD1, HES1, HEXA, HEXA-AS1, HEXD, HEXIM1, HEXIM2, HGS, HIF1AN, HIGD2A, HIKESHI,
HIPK1, HIPK2, HIRA, HIRIP3, HLTF, HMGN1, HMGN3, HMGN4, HMGXB4, HNMT, HNRNPA0, HNRNPA1L2, HNRNPA2B1, HNRNPA3, HNRNPC, HNRNPD, HNRNPF, HNRNPK, HNRNPL, HNRNPLL, HNRNPUL1, HNRNPUL2, HNRNPUL2-BSCL2, HOMER1, HOOK2,
HOXA5, HPF1, HPS4, HPS6, HS1BP3, HS3ST3B1, HSD11B1L, HSF2BP, HSPA12A, HSPA13, HSPA1L, HSPB1, HSPBP1, HSPD1, HSPE1, HSPE1-MOB4, HSPH1, HTRA2, HUS1, HYKK, IARS1, ICE1, ID3, IDH3B, IDI1,
IER2, IER5, IFT20, IFT27, IFT38, IFT46, IFT52, IFT56, IFT74, IFT80, IFTAP, IGHMBP2, IKZF2, IL17RC, IMMT, IMP3, IMP4, INF2, ING3, ING4, INO80, INO80B, INO80B-WBP1, INO80D, INO80E,
INPP5A, INPP5K, INPPL1, INTS1, INTS12, INTS13, INTS14, INTS4, INTS5, IPO11, IPO13, IPO4, IPO8, IQGAP1, IRAG1-AS1, IREB2, IRF3, IRF7, IRGQ, ISCA2, ISCU, ISG15, IST1, ISY1, ISY1-RAB43,
ITFG2, ITGB3BP, ITGB6, ITGB8, ITSN1, IWS1, JADE1, JAKMIP1, JARID2, JMJD6, JOSD2, JPX, JRK, JUN, JUNB, KARS1, KAT5, KAT7, KAT8, KATNB1, KBTBD2, KBTBD4, KBTBD6, KCNJ11, KCNMB1,
KCTD10, KCTD16, KCTD7, KDM3A, KDM5A, KDM7A, KDM8, KDSR, KEAP1, KHSRP, KIAA0586, KIAA0753, KIAA0825, KIAA1143, KIF15, KIF16B, KIF20A, KIF20B, KIF22, KIF6, KIFBP, KLC1, KLC4, KLF6, KLF7,
KLHDC10, KLHDC4, KLHL12, KLHL20, KLHL21, KLHL23, KLHL24, KLHL27, KLHL28, KMT2D, KMT2E, KMT5A, KNL1, KNSTRN, KNTC1, KPNA2, KPNB1, KPTN, KRAS, KRI1, KRR1, KRT19, KRTCAP2, KYAT1, LACTB,
LAMC2, LAMTOR2, LAMTOR4, LAMTOR5, LANCL2, LARP7, LARS1, LAS1L, LATS1, LCLAT1, LCMT1, LDAF1, LDAH, LDB3, LEMD3, LENG1, LENG8, LENG9, LETMD1, LIAS, LIN37, LIN52, LIN54, LINC00273, LINC00313,
LINC00466, LINC01011, LINC01465, LINC01547, LINC01555, LINC02908, LINS1, LLPH, LMAN2, LMAN2L, LMBR1, LMBRD1, LMCD1, LMF2, LMNB1, LNP1, LNPEP, LNX2, LOC100128398, LOC100129361, LOC100129917, LOC100130880, LOC100130950, LOC100131691, LOC100132356,
LOC100270746, LOC100272217, LOC100287944, LOC100288748, LOC100288842, LOC100288846, LOC100289361, LOC100294362, LOC100505658, LOC100505782, LOC100506083, LOC100506469, LOC100507250, LOC100507373, LOC100507462, LOC100507501, LOC100507557, LOC100507564, LOC100507634, LOC148709, LOC150776, LOC285484, LOC339874, LOC401052, LOC440600,
LOC644961, LOC645513, LOC646626, LOC647323, LOC652276, LOC728613, LOC81691, LOH12CR2, LONP1, LPP, LPP-AS2, LPXN, LRATD2, LRP10, LRP12, LRP6, LRRC14, LRRC24, LRRC40, LRRC41, LRRC49, LRRC57, LRRC59, LRRC8A, LRSAM1,
LRTOMT, LSG1, LSM1, LSM14B, LSM3, LSM6, LSMEM1, LSR, LTBP1, LTN1, LTO1, LUC7L2, LYPLAL1, LYRM1, LYSET, LYSMD1, LYSMD3, LZIC, MACC1, MAD1L1, MADD, MAF1, MAGED1, MAGOH, MAGOHB,
MAIP1, MALAT1, MALSU1, MAML1, MAMSTR, MAN1B1, MAN2B1, MAN2C1, MANSC1, MAP3K11, MAP3K13, MAP3K14, MAP3K3, MAP3K7, MAP3K9, MAPK14, MAPK1IP1L, MAPK7, MAPKAPK2, MAPKAPK5, MAPKAPK5-AS1, MAPKBP1, MAPRE1, MARK2, MARS1,
MARVELD2, MAU2, MBD1, MBIP, MBNL1, MBOAT7, MBTPS2, MCEE, MCL1, MCM10, MCM3, MCM3AP, MCM4, MCM6, MCM7, MCM8, MCTS1, MDC1, MDH1, MDM4, MDN1, MEAK7, MECR, MED15, MED16,
MED17, MED19, MED20, MED23, MED24, MED26, MED27, MED28, MED6, MED9, MEF2A, MEGF8, MEIS1, MEMO1, MEN1, METTL1, METTL13, METTL14, METTL21A, METTL23, METTL25, METTL2A, METTL3, METTL4, METTL6,
METTL8, METTL9, MFAP3L, MFN2, MFSD11, MFSD8, MGAT2, MGC72080, MGRN1, MIA2, MIB2, MICOS13, MICU2, MIDEAS, MIGA1, MIIP, MIMS2, MINDY2, MIR1281, MIR148A, MIR191, MIR2276, MIR22HG, MIR3124, MIR3143,
MIR3150A, MIR3150B, MIR3153, MIR3175, MIR3609, MIR3648-1, MIR3651, MIR3656, MIR3661, MIR3678, MIR3687-1, MIR3913-1, MIR3913-2, MIR3944, MIR425, MIR4258, MIR4426, MIR4429, MIR4434, MIR4453, MIR4453HG, MIR4482, MIR4489, MIR4505, MIR4515,
MIR4521, MIR4522, MIR4530, MIR4638, MIR4657, MIR4727, MIR4757, MIR4781, MIR4784, MIR611, MIR615, MIR636, MIR638, MIR639, MIR658, MIR659, MIR663A, MIR92B, MIR933, MIR99B, MIRLET7I, MITD1, MKKS, MKRN2, MLEC,
MLF2, MLLT11, MLST8, MMAA, MMGT1, MMS19, MMS22L, MMUT, MOAP1, MOB3C, MOB4, MOCS3, MORC2, MORC3, MORF4L1, MORF4L2, MORN1, MOSPD3, MPDU1, MPHOSPH10, MPLKIP, MPND, MPZL3, MRM2, MRM3,
MROH8, MRPL1, MRPL13, MRPL16, MRPL17, MRPL2, MRPL21, MRPL24, MRPL3, MRPL30, MRPL34, MRPL39, MRPL4, MRPL40, MRPL44, MRPL46, MRPL48, MRPL49, MRPL55, MRPL58, MRPL9, MRPS10, MRPS11, MRPS15, MRPS17,
MRPS18C, MRPS21, MRPS23, MRPS27, MRPS28, MRPS31, MRPS35, MRRF, MSL3, MSX2, MTAP, MTBP, MTCH1, MTERF1, MTERF4, MTFR1, MTFR2, MTG1, MTG2, MTHFR, MTHFSD, MTIF2, MTIF3, MTM1, MTMR4,
MTMR6, MTMR9, MTR, MTREX, MTRF1L, MTTP, MTX2, MUC1, MUL1, MUS81, MXD1, MYBL1, MYC, MYD88, MYH9, MYL12A, MYL6, MYO1E, MYO9B, MZT2A, MZT2B, N4BP2L2, NAA20, NAA35, NAA38,
NAA40, NABP2, NACC1, NAF1, NAIF1, NAP1L1, NAPA, NAPG, NASP, NAT10, NAXD, NBEAL1, NBN, NBR1, NBR2, NCAPG2, NCAPH2, NCBP1, NCBP2, NCKAP5L, NCOA2, NDC80, NDOR1, NDUFA1, NDUFA10
